Set: axon target recognition (GO:0007412)
Species: Drosophila melanogaster
Database: FlyEnrichr library GO Biological Process GeneRIF
Set type: genes linked to the term through PubMed papers that mention both

Genes (15):
Sema1a, gogo, rst, oc, Ptp69D, RhoGAPp190, pbl, jeb, hbs, Lar, Dscam1, stan, Cyfip, Alk, dock
